nuclear membrane reassembly
Homo sapiens, Gene Ontology annotations

The reformation of the nuclear membranes following their breakdown in the context of a normal process.

Identifier: GO:0031468
Parent terms: is a membrane assembly; is a nuclear membrane organization
Child terms with annotated genes: mitotic nuclear membrane reassembly (10)
Aspect: biological process
Evidence codes: IBA biological aspect of ancestor; IEA electronic annotation; IMP mutant phenotype; NAS non-traceable author statement; TAS traceable author statement

Genes annotated directly (16):
- CHMP1A (charged multivesicular body protein 1A): involved in, IMP PMID:26040713; IEA
- VPS4B (vacuolar protein sorting 4 homolog B): involved in, NAS PMID:26040713
- CHMP2B (charged multivesicular body protein 2B): involved in, IMP PMID:26040713; IEA
- CHMP3 (charged multivesicular body protein 3): involved in, IMP PMID:26040713
- CHMP4B (charged multivesicular body protein 4B): involved in, IMP PMID:26040712; IMP PMID:26040713; IBA; IEA
- CHMP7 (charged multivesicular body protein 7): involved in, IMP PMID:26040712; IMP PMID:26040713; TAS PMID:28242692; IBA; 1 more
- CHMP2A (charged multivesicular body protein 2A): involved in, IMP PMID:26040712; IMP PMID:26040713; IEA
- CHMP6 (charged multivesicular body protein 6): involved in, IMP PMID:26040713; IBA; IEA
- ANKLE2 (ankyrin repeat and LEM domain containing 2): involved in, IEA
- CHMP5 (charged multivesicular body protein 5): involved in, IMP PMID:26040713; IBA; IEA
- SPAST (spastin): involved in, IMP PMID:26040712
- CHMP1B (charged multivesicular body protein 1B): involved in, IMP PMID:26040713; IEA
- CHMP4BP1 (charged multivesicular body protein 4B pseudogene 1): involved in, IBA; IEA
- CHMP4A (charged multivesicular body protein 4A): involved in, IMP PMID:26040713; IBA; IEA
- CHMP4C (charged multivesicular body protein 4C): involved in, IMP PMID:26040713; IBA; IEA
- VPS4A (vacuolar protein sorting 4 homolog A): involved in, NAS PMID:26040713; TAS (happens during anaphase) PMID:28242692

Complexes and other annotated entities (2):
- ESCRT-III complex: involved in, IMP PMID:26040713; TAS (happens during anaphase) PMID:28242692
- VPS4A/B complex: involved in, NAS PMID:26040713

Further genes annotated to more specific terms (7):
BANF1 BROX RCC1 REEP3 REEP4 SIRT2 UBE2I
